# Quiescent satellite cell, Muscle

Organism: Mus musculus
Source: CellMarker 2.0
Tissue: Muscle
Condition: normal

Marker genes (2):
- Cd34 (CD34 antigen): experiment (PMID 11121437)
- Myf5 (myogenic factor 5): experiment (PMID 11121437)

Cell Ontology: CL:0000514
Papers: Expression of CD34 and Myf5 defines the majority of quiescent adult skeletal muscle satellite cells. The Journal of cell biology 2000 (PMID 11121437)
